# PMC9301135-DataSheet1.xlsx-up Matrisome Genes TF pert-Unnamed 14

Organism: Homo sapiens
Source: Enrichr library Rummagene signatures
Set type: gene sets mined from supplementary tables of open-access papers
Resource: https://rummagene.com/

Labelled up (16):
CSF2, WNT5A, TLL1, IGFBP7, TNFSF4, SERPIND1, SEMA5A, INHBE, LGI4, ANXA10, CTF1, FGF6, SERPINB1, IL15, CTSG, MATN3

Study: PMC9301135
